Phenotype: increased left ventricle systolic pressure
Species: Mus musculus
Database: Mouse Genome Informatics, Mammalian Phenotype annotations of single-gene genotypes
Description: increase in the pressure in the left ventricle as the heart contracts and pumps blood into the arteries
Identifier: MP:0003820
Parent terms: is a abnormal heart left ventricle pressure

Genes whose perturbation gives this phenotype (8):
- Slc8a1 (solute carrier family 8 (sodium/calcium exchanger), member 1): Slc8a1<tm1Yin>/Slc8a1<+> PMID:11874986
- Raf1 (Raf1 proto-oncogene, serine/threonine kinase): Raf1<tm1.1Bgn>/Raf1<+> PMID:21339642
- Wrn (Werner syndrome RecQ like helicase): Wrn<tm1Led>/Wrn<tm1Led> PMID:16330174
- Egfr (epidermal growth factor receptor): Egfr<wa2>/Egfr<wa2> PMID:10700187
- Nos3 (nitric oxide synthase 3, endothelial cell): Nos3<tm1Unc>/Nos3<tm1Unc> PMID:15841206
- S100a1 (S100 calcium binding protein A1): S100a1<tm1Jhh>/S100a1<tm1Jhh> PMID:25395393
- Ttn (titin): Ttn<tm1.1Isrd>/Ttn<tm1.1Isrd> PMID:20855473
- Fstl3 (follistatin-like 3): Fstl3<tm1Alsc>/Fstl3<tm1Alsc> PMID:17229845
